Disease: hepatic veno-occlusive disease
Species: Drosophila melanogaster
Database: Alliance of Genome Resources disease annotations
Description: A hepatic vascular disease that is characterized by obstruction of some of the small veins of the liver.
Identifier: DOID:0080177
Synonyms: hepatic veno-occlusive diseases; sinusoidal obstruction syndrome
Parent terms: is a hepatic vascular disease; is a Veno-Occlusive Disease
Evidence codes: IEA electronic annotation

Associated genes (2):
- CG7560 (uncharacterized protein): implicated via orthology, IEA based on MTHFR (Hsa)
- Ho (Heme oxygenase): implicated via orthology, IEA based on Hmox1 (Rno)
